# nuclear inclusion body

Organism: Homo sapiens
Source: Gene Ontology annotations
Aspect: cellular component
Evidence codes: IDA direct assay; IEA electronic annotation; ISS sequence or structural similarity

An intranuclear focus at which aggregated proteins have been sequestered.

Genes annotated directly (12):
- ATXN3 (ataxin 3): located in, ISS; IEA
- ATXN1 (ataxin 1): located in, IDA PMID:15615787; IEA
- TPR (translocated promoter region, nuclear basket protein): located in, IDA PMID:11514627; IDA PMID:11839768; IEA
- NUP98 (nucleoporin 98 and 96 precursor): located in, IDA PMID:11839768; IEA
- NUP153 (nucleoporin 153): located in, IDA PMID:11839768
- SLF1 (SMC5/6 complex localization factor 1): located in, ISS; IEA
- PABPN1 (poly(A) binding protein nuclear 1): located in, IDA PMID:27209344
- RANBP2 (RAN binding protein 2): located in, IDA PMID:11839768
- NBN (nibrin): located in, IDA PMID:12447371
- RAD18 (RAD18 E3 ubiquitin protein ligase): located in, IDA PMID:22036607
- NXF1 (nuclear RNA export factor 1): located in, IEA
- STUB1 (STIP1 homology and U-box containing protein 1): located in, IDA PMID:16831871

Identifier: GO:0042405
Parent terms: is a inclusion body; part of nucleus
